axonemal microtubule depolymerization
Mus musculus, Gene Ontology annotations

The removal of tubulin heterodimers from one or both ends of an axonemal microtubule. An axonemal microtubule is a microtubule in the axoneme of a cilium or flagellum; an axoneme contains nine modified doublet microtubules surrounding a pair of single microtubules.

Identifier: GO:0060404
Parent terms: is a cytoplasmic microtubule depolymerization; is a cilium disassembly
Aspect: biological process
Evidence codes: IMP mutant phenotype

Genes annotated directly (1):
- Kif19a (kinesin family member 19A): involved in, IMP PMID:23168168
